Organism: Homo sapiens
Source: Human Phenotype Ontology gene annotations

Genes with this phenotype in their diseases (1):
- PIGN (phosphatidylinositol glycan anchor biosynthesis class N): Multiple congenital anomalies-hypotonia-seizures syndrome (ORPHA:280633, frequent)

Phenotype: Prominent superior crus of antihelix
Increased protrusion of the superior crus relative to the prominence of a normal antihelix stem.
Identifier: HP:0011247
Synonyms: Hyperplastic superior crus of antihelix; Hypertrophic superior crus of antihelix
Parent terms: is a Abnormality of superior crus of antihelix
